insulin receptor substrate binding
Rattus norvegicus, Gene Ontology annotations

Binding to an insulin receptor substrate (IRS) protein, an adaptor protein that bind to the transphosphorylated insulin and insulin-like growth factor receptors, are themselves phosphorylated and in turn recruit SH2 domain-containing signaling molecules to form a productive signaling complex.

Identifier: GO:0043560
Synonyms: insulin receptor substrate [protein] binding; IRS [protein] binding; IRS binding
Parent terms: is a protein binding
Aspect: molecular function
Evidence codes: IEA electronic annotation; IMP mutant phenotype; IPI physical interaction; ISO sequence orthology; ISS sequence or structural similarity

Genes annotated directly (11):
- Grb2 (growth factor receptor bound protein 2): enables, IPI with Irs1 PMID:12891559; IPI with Irs2 PMID:12891559; ISO
- Igf1r (insulin-like growth factor 1 receptor): enables, IPI with Irs1 PMID:15272025; IEA; ISS; ISO
- Insr (insulin receptor): enables, IMP PMID:12850498; IEA; ISO
- Insrr (insulin receptor-related receptor): enables, IEA
- Jak2 (Janus kinase 2): enables, IPI with Irs1 PMID:15701573
- Lonp1 (lon peptidase 1, mitochondrial): enables, IEA; ISO
- Pik3ca (phosphatidylinositol-4,5-bisphosphate 3-kinase, catalytic subunit alpha): enables, IEA; ISO
- Pik3r1 (phosphoinositide-3-kinase regulatory subunit 1): enables, IPI with Irs1 PMID:12891559; IPI with Irs2 PMID:12891559; ISS; IEA; 1 more
- Ptpn11 (protein tyrosine phosphatase, non-receptor type 11): enables, IPI with Irs2 PMID:12891559
- Wdr6 (WD repeat domain 6): enables, IPI with Irs4 PMID:17720279
- Zfp592 (zinc finger protein 592): enables, IEA; ISO

Genes annotated directly: enables, ISO (4):
Nucleolin Pik3cb Prkcd Prkcz
